# rno-miR-449a-5p

Organism: Rattus norvegicus
Source: miRDB v6.0
Method: targets predicted by MirTarget, scored from 50 to 100; a score above 80 is most likely real

Predicted targets, score 80 to 90 (81):
Notch2, Baalc, Bcl6, Ptpn4, Ythdc1, C16h8orf48, Rhoj, Creb3l2, Mgat4a, Zdhhc17, Edn2, Stx17, Slc25a54, Plod1, Xpo5, Vat1, Il6r, Scamp4, Nrip3, Sack1h, Map2k1, Vdr, Astn1, Usf1, Asic2,
Zdhhc16, Ubp1, Kcna6, Lhx2, Ppp2r3a, Smim15, Bdkrb2, Mex3c, Bnc2, Ucn2, Sft2d2, Bmp3, Calcr, Shoc2, Fam107a, Fbxo30, Gpr22, Frk, Dcx, Dpp3, Olig3, Crkl, Acsl4, C15h8orf58, Ppm1l,
Mta2, Ing5, Ahcyl2, Sar1a, Zbtb20, Snx15, Zfp281, Scd, Rap1gds1, Nectin1, Rgs9, Prtg, Dpysl4, Eml5, Taf5, Cntn2, Adgrg2, Slc44a2, Rtn4rl1, Pnoc, Zfp644, Prp2, Tmeff2, Mycn, Ctnnd2,
Il4r, Slc6a1, F13b, Slc25a27, Pea15, Elmod1

Predicted targets, score 90 to 100 (36):
Pdgfra, Daam1, Gpr165, Zmym4, Strn3, Tmem79, Kitlg, Ppp1r11, Letm2, Zic5, Dgkz, Shkbp1, Fam76a, Gmfb, Ttc19, Agtrap, Akap6, Arhgap1, Kidins220, Ap1s2, Capn5, Tbl1xr1, Camta1, Ubl4a, Slc35g2,
Vamp2, Notch1, Ppfia1, Nav3, Grem2, Ccne2, Fgd6, Pacs1, Htr2c, Fam167a, Rras

Transcript models since retired from RefSeq, score 80 or more (2):
- NM_001009424
- NM_001108175
